water channel activity
Homo sapiens, Harmonizome dataset GO Molecular Function Annotations 2023

Transport systems of this type catalyze facilitated diffusion of water (by an energy-independent process) by passage through a transmembrane aqueous pore or channel without evidence for a carrier-mediated mechanism. (Gene Ontology, GO_0015250)

Link: http://amigo.geneontology.org/amigo/term/GO:0015250
Set type: molecular function
Association: gene-molecular function associations from curated gene annotations
Measurement: association by literature curation

Genes (15):
- AQP1 (aquaporin 1 (Colton blood group))
- AQP10 (aquaporin 10)
- AQP11 (aquaporin 11)
- AQP2 (aquaporin 2)
- AQP3 (aquaporin 3 (Gill blood group))
- AQP4 (aquaporin 4)
- AQP5 (aquaporin 5)
- AQP6 (aquaporin 6)
- AQP7 (aquaporin 7)
- AQP7P3 (aquaporin 7 pseudogene 3)
- AQP8 (aquaporin 8)
- AQP9 (aquaporin 9)
- LOC100509620
- PDPN (podoplanin)
- TNPO1 (transportin 1)
